# respiratory chain complex IV assembly (GO:0008535)

Organism: Drosophila melanogaster
Source: FlyEnrichr library GO Biological Process 2018
Set type: genes annotated to a Gene Ontology biological process

Genes (18):
- bsf (bicoid stability factor)
- Ccdc56 (Coiled-coil domain containing 56)
- CG11562 (uncharacterized protein)
- CG13018 (uncharacterized protein)
- CG14483 (uncharacterized protein)
- CG17996 (uncharacterized protein)
- CG34242 (uncharacterized protein)
- CG3803 (uncharacterized protein)
- CG42496 (uncharacterized protein)
- CG7382 (uncharacterized protein)
- Cox10 (Cytochrome c oxidase assembly factor 10)
- Cox11 (Cytochrome c oxidase copper chaperone COX11)
- Cox17 (Cytochrome c oxidase copper chaperone COX17)
- COX6B (Cytochrome c oxidase subunit 6B)
- l(3)87Df (lethal (3) 87Df)
- OXA1L (OXA1L mitochondrial inner membrane protein)
- Scox (Synthesis of cytochrome c oxidase)
- Surf1 (Surfeit 1)
